Organism: Caenorhabditis elegans
Source: Alliance of Genome Resources disease annotations
Evidence codes: IEA electronic annotation

Associated genes (2):
- hlh-30 (Helix-loop-helix protein 30): implicated via orthology, IEA based on Mitf (Mmu)
- pax-3 (Paired box protein 3 homolog): implicated via orthology, IEA based on PAX3 (Hsa), Pax3 (Mmu)

Disease: Waardenburg syndrome type 1
A Waardenburg syndrome characterized by autosomal dominant inheritance of congenital deafness; pigmentation anomalies of eyes, hair, and skin; and dystopia canthorum that has material basis in heterozygous mutation in the PAX3 gene on chromosome 2q36.
Identifier: DOID:0110948
Synonyms: Waardenburg's syndrome type 1; Waardenburg syndrome type I; Waardenburg syndrome with dystopia canthorum; WS1
Parent terms: is a Waardenburg syndrome
